negative regulation of SNARE complex assembly
Homo sapiens, Gene Ontology annotations

Any process that decreases the frequency, rate or extent of assembly of the SNARE complex. The SNARE complex is a protein complex involved in membrane fusion; a stable ternary complex consisting of a four-helix bundle, usually formed from one R-SNARE and three Q-SNAREs with an ionic layer sandwiched between hydrophobic layers.

Identifier: GO:0035544
Parent terms: is a negative regulation of protein-containing complex assembly; is a negative regulation of vesicle fusion; is a regulation of SNARE complex assembly
Regulates: negatively regulates SNARE complex assembly
Aspect: biological process
Evidence codes: IDA direct assay; IEA electronic annotation; ISS sequence or structural similarity

Genes annotated directly (2):
- ANKRD27 (ankyrin repeat domain 27): involved in, IDA PMID:24856514
- PRRT2 (proline rich transmembrane protein 2): involved in, ISS; IEA
